Disease: hereditary sensory and autonomic neuropathy type 6
Species: Xenopus tropicalis
Database: Alliance of Genome Resources disease annotations
Description: A hereditary sensory and autonomic neuropathy characterized by neonatal hypotonia, respiratory and feeding difficulties, impaired psychomotor development, and autonomic abnormalities that has material basis in homozygous or compound heterozygous in the DST gene on chromosome 6p12.
Identifier: DOID:0070151
Synonyms: hereditary sensory and autonomic neuropathy, type VI; HSAN6; HSAN VI
Parent terms: is a hereditary sensory and autonomic neuropathy; is a autosomal recessive disease
Evidence codes: IEA electronic annotation

Associated genes (1):
- dst (dystonin): implicated via orthology, IEA based on DST (Hsa), Dst (Mmu)
